Organism: Danio rerio
Source: FishEnrichr library GO Cellular Component 2018
Set type: genes annotated to a Gene Ontology cellular component

Genes (134):
msi2a, srrt, recql, kpna6, psme1, tdp2b, ikzf1, mbnl3, msi1, nfyc, tardbp, mier2, ddb2, mrnip, mbnl1, nolc1, mier1a, qrich1, junbb, kpna5, si:ch73-55i23, mitfb, zgc:113102, kpna1, nr2c2ap,
npm1a, pes1, ikzf5, psme2, zbtb25, golga3, wrn, lin9, shq1, trip12, si:dkey-57h18, mier1b, LOC101884037, tardbpa, nktr, rad23b, junba, mta2, hnrnpabb, ikzf2, klf3, zgc:101699, si:ch73-138e16, cops9, rnf6,
mier3a, npm1b, ubr4, cdkn2aip, zgc:113377, zbtb12, snrnp48, znf692, si:ch211-59o9, zgc:158689, baiap2l2a, baiap2b, myf5, nkrf, si:ch211-173p18, si:ch73-109d9, zc3h10, znf148, LOC101882465, rnf169, mta1, LOC100332847, zgc:174574, zmym2, msi2b,
acot7, xtbd1, gckr, rel, hnrnpdl, zbtb16b, znf1001, si:ch73-144d13, baiap2a, psme3, jmjd6, relb, cenpw, zmym4.1, msi1a, maml1, si:dkey-210j14, mbnl2, noc2l, rnps1, maml3, dscc1, hnrnpaba, rad23ab, nasp,
sec13, jun, dazap1, baiap2l1b, mta3, mier3b, wdr12, sart3, si:ch73-299h12, srsf11, srek1, rbm48, si:ch211-195b21, npm2b, june, tfe3a, LOC100538333, ppig, npm2a, baiap2l2b, si:ch211-166g5, rad23aa, hnrnpd, LOC101887157, rela,
LOC101885450, si:dkeyp-68b7, si:ch211-266o15, rlim, jund, brca2, numa1, baiap2l1a, mitfa

Set: nucleoplasm (GO:0005654)
